Organism: Homo sapiens
Source: Harmonizome dataset GO Biological Process Annotations 2015
Set type: biological process

Genes (17):
ADCYAP1, DRD1, EGFR, GLUL, NLGN1, NLGN2, NLGN3, NPS, NRXN1, NTRK1, NTRK2, OXTR, PTGS2, PTK2B, RELN, SHANK3, TNR

Gene set: positive regulation of synaptic transmission, glutamatergic
Any process that activates, maintains or increases the frequency, rate or extent of glutamatergic synaptic transmission, the process of communication from a neuron to another neuron across a synapse using the neurotransmitter glutamate. (Gene Ontology, GO_0051968)
Link: http://amigo.geneontology.org/amigo/term/GO:0051968
